Relations of Homo sapiens DPH6 in curated interaction databases, through Pathway Commons

DPH6 interacts with ADAMTS4 (IntAct/BioGRID) [PMID 28514442, 33961781]; ATP2B2 (IntAct/BioGRID) [PMID 26186194, 28514442, 33961781]; B3GAT1 (BioGRID) [PMID 33961781]; C5AR1 (BioGRID) [PMID 33961781]; C5AR2 (IntAct/BioGRID) [PMID 28514442]; CD80 (BioGRID) [PMID 33961781]; CT55 (BioGRID) [PMID 33961781]; DHX8 (BioGRID) [PMID 33961781]; FPR1 (BioGRID) [PMID 33961781]; GRPR (IntAct/BioGRID) [PMID 28514442, 33961781]; HNF4A (BIND) [PMID 14988562]; MFSD4B (IntAct/BioGRID) [PMID 26186194, 28514442, 33961781]; MORC1 (BioGRID) [PMID 33961781]; NENF (BioGRID) [PMID 35831314]; NPTN (BioGRID) [PMID 33961781]; PTGIR (IntAct/BioGRID) [PMID 28514442, 33961781]; PUS7L (BioGRID) [PMID 35831314]; S100A6 (BioGRID) [PMID 33961781]; S100A8 (IntAct/BioGRID) [PMID 28514442]; SLC18A1 (IntAct/BioGRID) [PMID 28514442, 33961781]; SMARCB1 (IntAct/BioGRID) [PMID 27229929]; TMCO3 (IntAct/BioGRID) [PMID 28514442]; TRIM28 (BioGRID) [PMID 29955894]; VAV2 (BioGRID) [PMID 35831314]; XPNPEP3 (BioGRID) [PMID 35831314].